lateral element
Homo sapiens, Harmonizome dataset COMPARTMENTS Curated Protein Localization Evidence Scores

A proteinaceous core found between sister chromatids during meiotic prophase. (Gene Ontology, GO_0000800)

Set type: cellular component
Association: protein-cellular component associations by integrating evidence from manual literature curation
Measurement: association by literature curation

Genes (10):
- BLM (BLM RecQ like helicase)
- SMC3 (structural maintenance of chromosomes 3)
- SYCP2 (synaptonemal complex protein 2)
- STAG3 (STAG3 cohesin complex component)
- SMC1B (structural maintenance of chromosomes 1B)
- RAD51 (RAD51 recombinase)
- INCENP (inner centromere protein)
- REC8 (REC8 meiotic cohesin complex component)
- RPA1 (replication protein A1)
- RAD21L1 (RAD21 cohesin complex component like 1)
